Phenotype: Autonomic erectile dysfunction
Species: Homo sapiens
Database: Human Phenotype Ontology gene annotations
Description: Impotence (inability to develop or maintain an erection) resulting from abnormal functioning of the autonomic nervous system.
Identifier: HP:0008652
Synonyms: Impotence due to autonomic dysfunction
Parent terms: is a Abnormal autonomic nervous system physiology; is a Erectile dysfunction

Genes with this phenotype in their diseases (1):
- COQ2 (coenzyme Q2, polyprenyltransferase): Multiple system atrophy, cerebellar type (ORPHA:227510, frequent); Multiple system atrophy, parkinsonian type (ORPHA:98933, frequent)
